Organism: Saccharomyces cerevisiae
Source: YeastEnrichr library GO Biological Process 2018
Set type: genes annotated to a Gene Ontology biological process

Genes (9):
POL1, AI1, RAD1, RAD52, RAD10, POL31, POL3, POL32, RAD59

Gene set: DNA biosynthetic process (GO:0071897)
